# PAX6 (paired box 6)

Organism: Homo sapiens
Source: ChEA3 tissue library, osteoblast
Content: genes co-expressed with the factor in samples of this tissue

Co-expressed genes (300):
CTD-2062F14.2, UGT1A10, RP5-1055C14.6, OR7C2, DNAJB5P1, FAM24A, RPA2P2, FEM1AP3, OLFM3, GUCA2B, CRYBA1, RP5-1128N12.2, MTCYBP29, OR10Y1P, RP11-107P7.6, RP11-263C16.2, RP11-98P2.1, AC138623.1, AF228730.5, DHFRP2, RP11-104D21.2, RP11-191L9.5, RP11-399L7.3, RP11-463J7.3, RP11-488I4.2,
RPSAP65, TRBV7-7, AC009892.2, AC079907.1, BCRP6, CTB-49A3.1, DUXAP3, FLT1P1, HMGN2P22, KRT18P43, LOC401913, MED13P1, MTND1P17, OR4A21P, RBMY1F, RHAG, RP11-10F11.3, RP11-12N13.2, RP11-368M16.8, RP11-393B14.2, RP11-424I3.1, RP11-507F16.1, RP11-812E19.13, RPL12P5, ELOCP12,
ELOCP6, TRAPPC2P7, VN1R65P, SOX14, RP11-630H24.3, GOLGA5P1, RP11-515C16.1, UGT2B28, CYP4F44P, AC009541.1, OR4A5, RP11-427E4.1, OR2W5, AC006326.3, RP11-521C20.1, UBE2WP1, OSBPL9P4, ADAM2, TRAJ42, OR6C64P, RP1-101K10.4, RP11-134L4.2, OR7A15P, RAB28P1, GU182352.1,
OR51A8P, IGLV6-57, MTCO3P20, ZNF965P, RP11-158I3.1, TMPRSS11E, RP11-404F10.5, RP11-662I13.1, CETN1, CTD-2396E7.7, LL22NC03-88E1.17, TRAJ16, HMX2, RP11-496B10.1, MARK2P5, LYZL2, RP11-229C3.4, GSG1L2, PRSS29P, KRT126P, OR5M13P, FAM30B, RBMY1J, LGALS7, BCL9P1,
IGHV1-3, CTB-25J19.1, LMX1A, FRG2IP, OR4C7P, RP11-3K16.1, RP11-639F1.2, CTD-2014B16.1, TEX47, SIGLEC22P, CFAP141, RNF19BPY, MTCO2P31, RPS23P6, RP11-432M8.9, OR7E145P, AMMECR1LP1, RP11-358D17.1, AC073476.1, CEACAMP9, CTD-2037K23.1, CKS1BP7, RP11-759A9.2, DEFB118, RPL21P135,
RP11-690D19.1, LRRC26, INSM2, PNLIPRP2, RP11-580P21.1, RP11-247I13.6, IL22RA2, SERPINA2, TEX13D, CLK3P2, MTATP6P9, RP11-716D19.1, AC004022.8, DEFB105A, OR1E3, RP11-693I21.1, RPL19P18, PKP4P1, KRTAP4-4, TRIM43B, KRTAP10-2, MEIG1, RP11-583F24.3, HBA1, RP11-321E2.8,
RP11-321E2.9, RP11-218F4.2, PRAP1, AC010412.1, AC022405.1, OR4C48P, RP3-344J20.3, TCEAL5, MYT1, RPS23P1, SSX2, TCN1, SEMG2, UGT2B27P, RP11-38C17.1, POTEM, DEFB4B, OR1D3P, TUBB8P4, RP11-169D4.3, RP1-249H1.3, RP11-476I15.6, RP11-508N22.6, IL23R, LHX3,
OR4F15, GPR149, LUZP6, RPL7P61, GSTA9P, SATL1, ZNF648, RP11-633G11.1, MSMB, RP11-549A6.1, SEC63P2, CTB-70D19.1, C7orf33, CPA3, OR2AK2, DYNLT2B, LCE1E, AC055733.1, OR2T35, C18ORF21, RP11-603J24.7, ACTR3BP2, MTND2P8, RP11-217O12.1, CH17-124M20.1,
IGHD, KCNJ16, BNIP3P27, RP11-270C12.3, ATP23, IGLVIV-66-1, LGALS4, RP11-210H10__A.1, NPM1P30, HNRNPH1P2, REM2, AF013593.1, CTD-2651C21.3, SNX18P23, AC007969.5, KRTAP10-12, ZNF101P1, APOC3, RP11-345F18.1, MRPL15P1, U82671.8, CALHM6, RP11-420C9.1, IGLV2-23, SNX18P14,
TARM1, GAPDHP51, MLIP, AC138517.5, RPL23AP36, POU2F3, RPSAP14, TAAR4P, CCK, ATP5MC1P4, HMGN2P31, RP11-123C21.1, RPL31P61, TRIM60, RP11-241F15.1, SLC22A10, RPL12P16, IGLV2-5, PRR23A, BORCS7-ASMT, RPS24P8, CLEC2A, OR10J3, WNT10A, AC006335.11,
OR7E156P, MORN2, RP11-62C3.10, RP1-190J20.2, PDE6C, TOPAZ1, CICP11, SS18L2, SYCE1L, KRT18P50, C2orf78, RPL7P1, LCE1C, RP11-398J16.1, OTOL1, IMMP1L, GNGT2, COA6, RTL4, LRAT, IFTAP, DRD5, RLN2, OTOP2, RP11-108M9.5,
ETF1P3, RP1-223H12.5, FKBP4P6, GCNT1P5, C19orf81, RP5-1107A17.2, B3GALT1, RIDA, OR10Q2P, RP11-629B11.4, AC010150.1, CHCHD4P4, RP11-10G12.1, RPS3AP47, RP4-539M6.18, METTL18, PRYP3, SMARCE1P3, OR4F17, OR1I1, RP11-83J16.1, KRTAP9-8, IGFL1, FOXO1B, RP11-844G16.1
